# zinc ion import into mitochondrion

Organism: Bos taurus
Source: Gene Ontology annotations
Aspect: biological process
Evidence codes: IEA electronic annotation

The directed import of zinc(2+) from the cytosol, across an organelle membrane, into a mitochondrion.

Genes annotated directly (1):
- SLC30A2 (solute carrier family 30 member 2): involved in, IEA

Identifier: GO:0140917
Parent terms: is a zinc ion import into organelle
